Organism: Homo sapiens
Source: miEAA, miRTarBase mature

microRNAs (1):
- hsa-miR-92a-3p

microRNA set: TTC5
